Organism: Homo sapiens
Source: Harmonizome dataset Pathway Commons Protein-Protein Interactions
Set type: interacting protein
Association: protein-protein associations from low-throughput or high-throughput protein-protein interaction data
Measurement: association by data aggregation

Genes (2):
- RPS27 (ribosomal protein S27)
- UBC (ubiquitin C)

Set: ENTPD4
ectonucleoside triphosphate diphosphohydrolase 4. This gene encodes a member of the apyrase protein family. Apyrases are enzymes that catalyze the hydrolysis of nucleotide diphosphates and triphosphates in a calcium or magnesium-dependent manner. The encoded protein is an endo-apyrase and may play a role in salvaging nucleotides from lysosomes. Alternatively spliced transcript variants encoding multiple isoforms have been observed for this gene, and these isoforms may differ in divalent cation dependence and substrate specificity. [provided by RefSeq, Sep 2011] (NCBI Entrez Gene Database, 9583)
Link: http://www.ncbi.nlm.nih.gov/gene/9583
